Organism: Bos taurus
Source: Gene Ontology annotations
Aspect: biological process
Evidence codes: IEA electronic annotation

Genes annotated directly (1):
- URAD (ureidoimidazoline (2-oxo-4-hydroxy-4-carboxy-5-) decarboxylase): involved in, IEA

GO term: deoxyadenosine catabolic process
The chemical reactions and pathways resulting in the breakdown of deoxyadenosine, 2-deoxyribosyladenine, one of the four major nucleosides of DNA.
Identifier: GO:0006157
Synonyms: deoxyadenosine breakdown; deoxyadenosine catabolism; deoxyadenosine degradation
Parent terms: is a deoxyadenosine metabolic process; is a 2'-deoxyribonucleoside catabolic process; is a purine deoxyribonucleoside catabolic process
